microRNA set: GO0042788 polysomal ribosome
Species: Homo sapiens
Database: miEAA, miRWalk GO mature

microRNAs (45):
- hsa-miR-342-5p
- hsa-miR-615-3p
- hsa-miR-590-3p
- hsa-miR-182-5p
- hsa-miR-129-5p
- hsa-miR-340-5p
- hsa-miR-101-3p
- hsa-miR-221-3p
- hsa-miR-100-5p
- hsa-miR-1229-3p
- hsa-miR-197-3p
- hsa-miR-365a-3p
- hsa-miR-10b-5p
- hsa-miR-151a-5p
- hsa-miR-32-5p
- hsa-miR-33a-5p
- hsa-miR-23b-3p
- hsa-miR-21-5p
- hsa-miR-124-3p
- hsa-miR-183-5p
- hsa-let-7b-5p
- hsa-miR-331-3p
- hsa-miR-103a-3p
- hsa-miR-128-3p
- hsa-miR-140-3p
- hsa-miR-34a-5p
- hsa-miR-18a-5p
- hsa-miR-302b-5p
- hsa-miR-323a-3p
- hsa-miR-19b-3p
- hsa-miR-320a-3p
- hsa-miR-193a-3p
- hsa-miR-484
- hsa-miR-25-3p
- hsa-miR-940
- hsa-miR-16-5p
- hsa-miR-26b-5p
- hsa-miR-1303
- hsa-miR-92a-3p
- hsa-miR-98-5p
- hsa-miR-93-5p
- hsa-miR-17-5p
- hsa-miR-744-5p
- hsa-miR-186-5p
- hsa-miR-30a-5p
